Organism: Mus musculus
Source: miEAA, NPInter mature

microRNAs (1):
- mmu-miR-412-5p

microRNA set: 2810428I15Rik
